# glycerophospholipid biosynthetic process

Organism: Sus scrofa
Source: Gene Ontology annotations
Aspect: biological process
Evidence codes: IBA biological aspect of ancestor; IEA electronic annotation

The chemical reactions and pathways resulting in the formation of glycerophospholipids, any derivative of glycerophosphate that contains at least one O-acyl, O-alkyl, or O-alkenyl group attached to the glycerol residue.

Genes annotated directly (3):
- CLN3 (CLN3 lysosomal/endosomal transmembrane protein, battenin): involved in, IEA
- HDHD5 (haloacid dehalogenase like hydrolase domain containing 5): involved in, IBA
- FAR1 (fatty acyl-CoA reductase 1): involved in, IEA

Further genes annotated to more specific terms (118):
- A0A5G2QKY7
- A0A8W4F6H6
- ABHD5 (abhydrolase domain containing 5, lysophosphatidic acid acyltransferase)
- ABHD8 (abhydrolase domain containing 8)
- AGPAT1 (1-acylglycerol-3-phosphate O-acyltransferase 1)
- ALOX15 (arachidonate 15-lipoxygenase)
- ARV1 (ARV1 homolog, fatty acid homeostasis modulator)
- ATG14 (autophagy related 14)
- ATM (ATM serine/threonine kinase)
- BECN1 (beclin 1)
- CDIPT (CDP-diacylglycerol--inositol 3-phosphatidyltransferase)
- CDS1 (CDP-diacylglycerol synthase 1)
- CDS2 (CDP-diacylglycerol synthase 2)
- CEPT1 (choline/ethanolamine phosphotransferase 1)
- CHKA (choline kinase alpha)
- CHKB (choline kinase beta)
- CHPT1 (choline phosphotransferase 1)
- CRLS1 (cardiolipin synthase 1)
- DGKA (diacylglycerol kinase alpha)
- DGKB (diacylglycerol kinase beta)
- DGKD (diacylglycerol kinase delta)
- DGKG (diacylglycerol kinase gamma)
- DGKH (diacylglycerol kinase eta)
- DGKI (diacylglycerol kinase iota)
- DGKK (diacylglycerol kinase kappa)
- DGKQ (diacylglycerol kinase theta)
- DGKZ (diacylglycerol kinase zeta)
- DPM1 (dolichyl-phosphate mannosyltransferase subunit 1, catalytic)
- DPM2 (dolichyl-phosphate mannosyltransferase subunit 2, regulatory)
- EFR3B (EFR3 homolog B)
- ETNK1 (ethanolamine kinase 1)
- FIG4 (FIG4 phosphoinositide 5-phosphatase)
- GPAM (glycerol-3-phosphate acyltransferase, mitochondrial)
- GPAT4 (glycerol-3-phosphate acyltransferase 4)
- HYCC1 (hyccin PI4KA lipid kinase complex subunit 1)
- HYCC2 (hyccin PI4KA lipid kinase complex subunit 2)
- I3LAC4
- IMPA1 (inositol monophosphatase 1)
- IMPA2 (inositol monophosphatase 2)
- INPP4A (inositol polyphosphate-4-phosphatase type I A)
- INPP4B (inositol polyphosphate-4-phosphatase type II B)
- IP6K1 (inositol hexakisphosphate kinase 1)
- IP6K2 (inositol hexakisphosphate kinase 2)
- IP6K3 (inositol hexakisphosphate kinase 3)
- ITPKA (inositol-trisphosphate 3-kinase A)
- ITPKC (inositol-trisphosphate 3-kinase C)
- LCAT (lecithin-cholesterol acyltransferase)
- LIPH (lipase H)
- LIPI (lipase I)
- LOC110256448 (phosphatidylinositol N-acetylglucosaminyltransferase subunit Y-like)
- LPCAT2 (lysophosphatidylcholine acyltransferase 2)
- LPCAT3 (lysophosphatidylcholine acyltransferase 3)
- MBOAT7 (membrane bound O-acyltransferase domain containing 7)
- MPPE1 (metallophosphoesterase 1)
- MTMR3 (myotubularin related protein 3)
- MTMR4 (myotubularin related protein 4)
- PCYT1A (phosphate cytidylyltransferase 1A, choline)
- PCYT1B (phosphate cytidylyltransferase 1B, choline)
- PCYT2 (phosphate cytidylyltransferase 2, ethanolamine)
- PEMT (phosphatidylethanolamine N-methyltransferase)
- PGAP2 (post-GPI attachment to proteins 2)
- PGAP3 (post-GPI attachment to proteins phospholipase 3)
- PGAP4 (post-GPI attachment to proteins GalNAc transferase 4)
- PGS1 (phosphatidylglycerophosphate synthase 1)
- PI4K2A (phosphatidylinositol 4-kinase type 2 alpha)
- PI4K2B (phosphatidylinositol 4-kinase type 2 beta)
- PI4KA (phosphatidylinositol 4-kinase alpha)
- PI4KB (phosphatidylinositol 4-kinase beta)
- PIGA (phosphatidylinositol glycan anchor biosynthesis class A)
- PIGC (phosphatidylinositol glycan anchor biosynthesis class C)
- PIGF (phosphatidylinositol glycan anchor biosynthesis class F)
- PIGG (phosphatidylinositol glycan anchor biosynthesis class G)
- PIGH (phosphatidylinositol glycan anchor biosynthesis class H)
- PIGK (phosphatidylinositol glycan anchor biosynthesis class K)
- PIGL (phosphatidylinositol glycan anchor biosynthesis class L)
- PIGN (phosphatidylinositol glycan anchor biosynthesis class N)
- PIGO (phosphatidylinositol glycan anchor biosynthesis class O)
- PIGP (phosphatidylinositol glycan anchor biosynthesis class P)
- PIGQ (phosphatidylinositol glycan anchor biosynthesis class Q)
- PIGS (phosphatidylinositol glycan anchor biosynthesis class S)
- PIGU (phosphatidylinositol glycan anchor biosynthesis class U)
- PIGV (phosphatidylinositol glycan anchor biosynthesis class V)
- PIGW (phosphatidylinositol glycan anchor biosynthesis class W)
- PIGX (phosphatidylinositol glycan anchor biosynthesis class X)
- PIGZ (phosphatidylinositol glycan anchor biosynthesis class Z (Gwada blood group))
- PIK3C2A (phosphatidylinositol-4-phosphate 3-kinase catalytic subunit type 2 alpha)
- PIK3C2B (phosphatidylinositol-4-phosphate 3-kinase catalytic subunit type 2 beta)
- PIK3C2G (phosphatidylinositol-4-phosphate 3-kinase catalytic subunit type 2 gamma)
- PIK3C3 (phosphatidylinositol 3-kinase catalytic subunit type 3)
- PIK3CA (phosphatidylinositol-4,5-bisphosphate 3-kinase catalytic subunit alpha)
- PIK3CB (phosphatidylinositol-4,5-bisphosphate 3-kinase catalytic subunit beta)
- PIK3CD (phosphatidylinositol-4,5-bisphosphate 3-kinase catalytic subunit delta)
- PIK3CG (phosphatidylinositol-4,5-bisphosphate 3-kinase catalytic subunit gamma)
- PIK3R4 (phosphoinositide-3-kinase regulatory subunit 4)
- PIP4K2A (phosphatidylinositol-5-phosphate 4-kinase type 2 alpha)
- PIP4K2B (phosphatidylinositol-5-phosphate 4-kinase type 2 beta)
- PIP4K2C (phosphatidylinositol-5-phosphate 4-kinase type 2 gamma)
- PIP5K1A (phosphatidylinositol-4-phosphate 5-kinase type 1 alpha)
- PIP5K1B (phosphatidylinositol-4-phosphate 5-kinase type 1 beta)
- PIP5K1C (phosphatidylinositol-4-phosphate 5-kinase type 1 gamma)
- PIP5KL1 (phosphatidylinositol-4-phosphate 5-kinase like 1)
- PISD (phosphatidylserine decarboxylase)
- PITPNC1 (phosphatidylinositol transfer protein cytoplasmic 1)
- PITPNM2 (phosphatidylinositol transfer protein membrane associated 2)
- PLCG2 (phospholipase C gamma 2)
- PLD1 (phospholipase D1)
- PLD2 (phospholipase D2)
- PNPLA3 (patatin like phospholipase domain containing 3)
- PTDSS1 (phosphatidylserine synthase 1)
- PTDSS2 (phosphatidylserine synthase 2)
- PTPMT1 (protein tyrosine phosphatase mitochondrial 1)
- SELENOI (selenoprotein I)
- SMG1 (SMG1 nonsense mediated mRNA decay associated PI3K related kinase)
- TAMM41 (TAM41 mitochondrial translocator assembly and maintenance homolog)
- TTC7A (tetratricopeptide repeat domain 7A)
- TTC7B (tetratricopeptide repeat domain 7B)
- UVRAG (UV radiation resistance associated)
- VAC14 (VAC14 component of PIKFYVE complex)

Identifier: GO:0046474
Synonyms: glycerophospholipid anabolism; glycerophospholipid biosynthesis; glycerophospholipid formation; glycerophospholipid synthesis; phosphoglyceride biosynthesis; phosphoglyceride biosynthetic process
Parent terms: is a glycerophospholipid metabolic process; is a phospholipid biosynthetic process; is a glycerolipid biosynthetic process
Child terms with annotated genes: GPI anchor biosynthetic process (26); phosphatidylethanolamine biosynthetic process (8); phosphatidic acid biosynthetic process (18); phosphatidylglycerol biosynthetic process (5); phosphatidylcholine biosynthetic process (10); phosphatidylserine biosynthetic process (2); phosphatidylinositol biosynthetic process (9); platelet activating factor biosynthetic process (2); CDP-diacylglycerol biosynthetic process (4); phosphatidylinositol phosphate biosynthetic process (43)
